microRNA set: RP11-392P7.8
Species: Homo sapiens
Database: miEAA, NPInter mature

microRNAs (1):
- hsa-miR-106a-3p
